ZNF654 (Homo sapiens): relations recorded in curated interaction databases

ZNF654 interacts with DDX39A (BioGRID) [PMID 32393512]; PDS5A (BioGRID) [PMID 31010829].